GO term: nuclear polyadenylation-dependent mRNA catabolic process
Species: Schizosaccharomyces pombe
Database: Gene Ontology annotations
Description: The chemical reactions and pathways occurring in the nucleus and resulting in the breakdown of a messenger RNA (mRNA) molecule, initiated by the enzymatic addition of a sequence of adenylyl residues (polyadenylation) at the 3' end the target mRNA.
Identifier: GO:0071042
Parent terms: is a polyadenylation-dependent mRNA catabolic process
Aspect: biological process
Evidence codes: ISO sequence orthology

Genes annotated directly: involved in, ISO (12):
- csl4 (exosome subunit Csl4)
- cti1 (Cut3-interacting exosome subunit Cti1)
- dis3 (3'-5' exoribonuclease subunit Dis3)
- mtr3 (exosome complex component mtr3)
- rrp4 (exosome subunit Rrp4)
- rrp40 (exosome subunit Rrp40)
- rrp41 (exosome 3'-5' phosphorolytic exoribonuclease Rrp41)
- rrp42 (exosome subunit Rrp42)
- rrp43 (exosome subunit Rrp43)
- rrp45 (exosome subunit Rrp45)
- rrp46 (exosome subunit Rrp46)
- rrp6 (exosome 3'-5' exoribonuclease subunit Rrp6)
